Relations of Homo sapiens LPO in MSigDB transcription factor motif sets, through Pathway Commons

LPO has its expression controlled by CBFA2T2; CBFA2T3; CEBPB.